Organism: Homo sapiens
Source: Harmonizome dataset ENCODE Transcription Factor Binding Site Profiles (part 2 of 3)
Set type: transcription factor binding site profile
Association: gene-transcription factor binding site profile associations by binding of transcription factor near transcription start site of gene in cell line
Measurement: transcription factor DNA-binding by ChIP-seq

Genes, continued:
IL17RB, IL32, IL34, IL4I1, IL4R, IL6ST, IL7, ILF2, ILF3, ILK, IMMP1L, IMMT, IMP3, IMP4, IMPA1, IMPA2, IMPDH2, INAFM1, INCA1, INE1, INF2, ING1, ING2, ING3, ING4,
ING5, INHA, INHBE, INIP, INKA2, INO80, INO80B, INO80B-WBP1, INO80C, INO80E, INPP5A, INPP5E, INPP5F, INPP5K, INSM2, INSR, INTS1, INTS10, INTS11, INTS12, INTS13, INTS14, INTS15, INTS4, INTS5,
INTS6, INTS7, INTS8, INTS9, INVS, IP6K1, IP6K2, IPMK, IPO11, IPO13, IPO4, IPO7, IPPK, IQCC, IQCK, IQGAP1, IQGAP2, IRAG1-AS1, IRAK2, IRAK4, IREB2, IRF1, IRF2, IRF2BP1, IRF2BPL,
IRF3, IRF7, IRF9, IRGQ, IRS1, IRX3, ISCA1, ISCA2, ISCU, ISG15, ISG20, ISG20L2, ISL2, ISM2, ISOC1, ISOC2, IST1, ISY1, ISY1-RAB43, ISYNA1, ITCH, ITFG1, ITFG2, ITGA2B, ITGA6,
ITGAE, ITGAV, ITGB1, ITGB1BP1, ITGB1BP2, ITGB3BP, ITGB5, ITIH2, ITM2B, ITPA, ITPKA, ITPKC, ITPR1, ITPRIPL2, ITSN1, IVD, IVNS1ABP, IWS1, JAG1, JAGN1, JAK1, JAK2, JARID2, JKAMP, JMJD1C,
JMJD4, JMJD6, JMJD7, JMJD7-PLA2G4B, JMJD8, JMY, JOSD1, JPT1, JPT2, JPX, JRK, JTB, JUNB, JUND, JUP, KANK2, KANK3, KANSL1L, KANSL2, KARS1, KAT2A, KAT6A, KAT6B, KAT7, KAT8,
KATNA1, KATNB1, KATNBL1, KATNIP, KAZALD1, KBTBD2, KBTBD3, KBTBD4, KCMF1, KCND1, KCNE1, KCNE5, KCNIP2, KCNJ14, KCNK7, KCNMB4, KCNQ1OT1, KCNRG, KCTD11, KCTD13, KCTD16, KCTD2, KCTD20, KCTD21, KCTD5,
KCTD7, KDELR1, KDELR2, KDM1B, KDM3A, KDM3B, KDM4A, KDM4C, KDM4D, KDM5A, KDM5B, KDM6A, KDM6B, KDM7A, KDM8, KDSR, KEAP1, KGD4, KHDC4, KHDRBS1, KHDRBS3, KHK, KHNYN, KIAA0232, KIAA0319L,
KIAA0586, KIAA0753, KIAA1143, KIAA1191, KIAA1328, KIAA1958, KIAA2013, KICS2, KIDINS220, KIF11, KIF13B, KIF15, KIF1B, KIF1C, KIF20A, KIF20B, KIF21A, KIF22, KIF27, KIF2A, KIF3A, KIF5B, KIF9, KIFBP, KIFC3,
KIN, KIZ, KLB, KLC1, KLC2, KLC4, KLF10, KLF11, KLF13, KLF15, KLF16, KLF3, KLF7, KLHDC10, KLHDC2, KLHDC3, KLHDC4, KLHDC9, KLHL11, KLHL14, KLHL15, KLHL18, KLHL21, KLHL24, KLHL27,
KLHL28, KLHL36, KLHL5, KLHL7, KLLN, KMT2C, KMT2D, KMT2E, KMT5A, KMT5C, KNOP1, KNTC1, KPNA1, KPNA2, KPNA3, KPNA4, KPNA6, KPNB1, KPTN, KRABD4, KRABD5, KRAS, KRCC1, KRI1, KRIT1,
KRT10-AS1, KRT18, KRT8, KRTCAP3, KTI12, KTN1, KTN1-AS1, KYAT1, KYAT3, L2HGDH, L3HYPDH, L3MBTL2, LACC1, LACTB, LACTB2, LAG3, LAGE3, LAMA5, LAMC1, LAMP2, LAMTOR1, LAMTOR2, LAMTOR3, LAMTOR4, LAMTOR5,
LANCL1, LANCL2, LAP3, LAPTM4A, LAPTM4B, LARP1B, LARP4, LARP7, LARS1, LARS2, LASP1, LAT, LATS1, LATS2, LBR, LBX2, LCAT, LCK, LCMT2, LCOR, LCORL, LDAF1, LDAH, LDHA, LDHC,
LDHD, LDLR, LEAP2, LEMD2, LEMD3, LENEP, LENG1, LENG8, LENG9, LEO1, LEPR, LEPROT, LETM1, LETMD1, LGALS2, LGALS3BP, LGALS8-AS1, LGALSL, LGMN, LGR4, LGR5, LHB, LHFPL2, LIAS, LIG3,
LIG4, LIMA1, LIMD2, LIME1, LIMS1, LIN52, LIN54, LIN7A, LIN7C, LINC00092, LINC00111, LINC00112, LINC00239, LINC00261, LINC00304, LINC00313, LINC00324, LINC00339, LINC00467, LINC00479, LINC00486, LINC00515, LINC00525, LINC00526, LINC00574,
LINC00685, LINC00852, LINC01465, LINC01547, LINC02693, LINC02897, LINS1, LIPA, LIPT1, LIPT2, LLPH, LMAN2, LMBR1, LMBRD1, LMBRD2, LMF2, LMNA, LMNB1, LMNTD2, LMO4, LMOD2, LMTK2, LNP1, LNPEP, LNX2,
LOC100128164, LOC100128361, LOC100128398, LOC100128531, LOC100129034, LOC100129046, LOC100129148, LOC100129361, LOC100129518, LOC100129617, LOC100129917, LOC100129931, LOC100130093, LOC100130872, LOC100130880, LOC100130950, LOC100131496, LOC100131564, LOC100131655, LOC100132111, LOC100132215, LOC100132356, LOC100133091, LOC100134868, LOC100268168,
LOC100272217, LOC100287015, LOC100287036, LOC100287042, LOC100287944, LOC100288069, LOC100288181, LOC100288842, LOC100288846, LOC100288911, LOC100289230, LOC100289361, LOC100289495, LOC100289561, LOC100294362, LOC100379224, LOC100499194, LOC100505658, LOC100506023, LOC100506071, LOC100506083, LOC100506124, LOC100506136, LOC100506207, LOC100506368,
LOC100506548, LOC100506746, LOC100506804, LOC100507053, LOC100507194, LOC100507217, LOC100507373, LOC100507472, LOC100507501, LOC100507557, LOC100507564, LOC100507577, LOC100630918, LOC100630923, LOC100652768, LOC113230, LOC143666, LOC145783, LOC148413, LOC148709, LOC256880, LOC257396, LOC283335, LOC284837, LOC286059,
LOC286190, LOC286367, LOC339803, LOC339874, LOC344967, LOC374443, LOC389247, LOC389332, LOC391322, LOC400548, LOC401052, LOC440028, LOC440600, LOC493754, LOC643339, LOC644656, LOC644961, LOC645166, LOC645513, LOC646471, LOC646626, LOC646862, LOC646903, LOC648987, LOC652276,
LOC654342, LOC727896, LOC728392, LOC728613, LOC728730, LOC728752, LOC729970, LOC730101, LOC81691, LOC90784, LOC91450, LOC93622, LOH12CR2, LONP1, LONP2, LONRF1, LONRF3, LOX, LOXL4, LPCAT3, LPGAT1, LPIN2, LPP, LPP-AS2, LPXN,
LRBA, LRCH3, LRCH4, LRG1, LRIF1, LRP11, LRP12, LRP2BP, LRP5, LRP6, LRP8, LRPAP1, LRPPRC, LRR1, LRRC1, LRRC14, LRRC23, LRRC24, LRRC40, LRRC41, LRRC45, LRRC46, LRRC47, LRRC49, LRRC57,
LRRC58, LRRC59, LRRC61, LRRC73, LRRC75B, LRRC8A, LRRC8B, LRRC8D, LRRC8E, LRRFIP2, LRRN4CL, LRSAM1, LRTOMT, LRWD1, LSM1, LSM10, LSM12, LSM14A, LSM14B, LSM3, LSM4, LSM5, LSM6, LSM7, LSMEM1,
LSMEM2, LSR, LTA4H, LTAP1, LTB4R, LTB4R2, LTBR, LTC4S, LTK, LTN1, LTO1, LTV1, LUC7L, LUC7L2, LUC7L3, LURAP1L, LUZP1, LUZP6, LYAR, LYL1, LYPLA2, LYPLAL1, LYRM1, LYRM2, LYRM4,
LYSET, LYSMD3, LYSMD4, LZIC, LZTR1, LZTS3, M6PR, MACF1, MACO1, MACROH2A1, MAD2L1, MAD2L1BP, MADD, MAEA, MAF1, MAFF, MAFG, MAFG-AS1, MAGED2, MAGEF1, MAGI1, MAGI2, MAGI2-AS3, MAGI3, MAGOH,
MAGOHB, MAGT1, MAIP1, MAK, MAK16, MALAT1, MALSU1, MAMDC4, MAML1, MAML2, MAMSTR, MAN1A1, MAN1A2, MAN1B1, MAN2A1, MAN2B1, MAN2C1, MANBAL, MANF, MAOA, MAOB, MAP1LC3A, MAP1LC3B, MAP1S, MAP2K3,
MAP2K4, MAP2K5, MAP2K7, MAP3K1, MAP3K11, MAP3K12, MAP3K14, MAP3K3, MAP3K8, MAP3K9, MAP4, MAP4K3, MAP7D1, MAP7D2, MAPDA, MAPK1, MAPK13, MAPK15, MAPK1IP1L, MAPK6, MAPK7, MAPK8IP1, MAPK8IP3, MAPKAPK2, MAPKAPK5,
MAPKAPK5-AS1, MAPKBP1, MAPRE1, MAPT, MARCHF2, MARCHF3, MARCHF5, MARCHF6, MARCHF7, MARCKS, MARCKSL1, MARF1, MARK2, MARK3, MARS1, MARS2, MARVELD2, MASP2, MAST2, MASTL, MAT2A, MATCAP1, MATCAP2, MATR3, MAVS,
MAX, MAZ, MBD1, MBD3, MBD5, MBD6, MBIP, MBLAC1, MBLAC2, MBNL1, MBNL2, MBOAT7, MBTD1, MBTPS1, MC1R, MCCC2, MCEE, MCM3, MCM3AP, MCM3AP-AS1, MCM4, MCM7, MCM8, MCPH1, MCRIP1,
MCRIP2, MCRS1, MCTS1, MCTS2, MCUB, MCUR1, MDC1, MDH1, MDH2, MDK, MDM2, MDM4, MDN1, MDP1, ME2, MEA1, MEAF6, MEAK7, MED1, MED10, MED11, MED13, MED13L, MED14, MED15,
MED17, MED18, MED19, MED20, MED21, MED22, MED26, MED28, MED29, MED31, MED4, MED6, MED7, MED8, MEF2B, MEF2D, MEIG1, MEIS2, MELTF, MEMO1, MEPCE, MESD, METAP2, METTL1, METTL13,
METTL14, METTL16, METTL21A, METTL22, METTL23, METTL25, METTL25B, METTL26, METTL2A, METTL2B, METTL3, METTL4, METTL8, METTL9, MEX3C, MFAP1, MFAP3, MFN1, MFN2, MFNG, MFSD11, MFSD12, MFSD2B, MFSD8, MGA,
MGAT2, MGAT4A, MGAT4B, MGC12916, MGC16142, MGME1, MGMT, MGST1, MGST2, MGST3, MIA2, MIB1, MIB2, MICALL2, MICOS13, MICU2, MICU3, MID1IP1, MIDEAS, MIDN, MIEF1, MIEF2, MIEN1, MIER1, MIER3,
MIF, MIF4GD, MIIP, MIMS1, MIMT1, MINDY1, MINDY2, MINPP1, MIOS, MIOX, MIPEP, MIR103A1, MIR103A2, MIR103B1, MIR103B2, MIR106B, MIR1180, MIR1181, MIR1204, MIR1207, MIR1224, MIR1225, MIR1226, MIR1227, MIR1228,
MIR1229, MIR1234, MIR1236, MIR1238, MIR1248, MIR1260B, MIR1279, MIR1281, MIR1282, MIR1284, MIR1291, MIR1292, MIR1304, MIR1306, MIR135A1, MIR135B, MIR141, MIR1469, MIR148A, MIR149, MIR150, MIR1538, MIR1539, MIR17, MIR17HG,
MIR181A2HG, MIR186, MIR18A, MIR1908, MIR191, MIR1914, MIR1915, MIR1915HG, MIR192, MIR193B, MIR194-2, MIR195, MIR197, MIR1976, MIR19A, MIR19B1, MIR200C, MIR20A, MIR21, MIR2110, MIR22, MIR221, MIR2276, MIR22HG, MIR2355,
MIR23A, MIR23AHG, MIR23B, MIR24-1, MIR24-2, MIR25, MIR26B, MIR27A, MIR27B, MIR2861, MIR29A, MIR29B1, MIR29B2, MIR29C, MIR302A, MIR302B, MIR302C, MIR302D, MIR3064, MIR3074, MIR3121, MIR3128, MIR3130-1, MIR3130-2, MIR3132,
MIR3143, MIR3145, MIR3153, MIR3175, MIR3176, MIR3178, MIR3184, MIR3188, MIR3189, MIR3190, MIR3191, MIR3192, MIR3193, MIR3199-1, MIR3199-2, MIR320A, MIR324, MIR33A, MIR345, MIR34A, MIR3605, MIR3613, MIR3614, MIR3615, MIR3618,
MIR3622A, MIR3622B, MIR3650, MIR3651, MIR3652, MIR3654, MIR3655, MIR3656, MIR3658, MIR365A, MIR3661, MIR3662, MIR367, MIR374B, MIR374C, MIR3909, MIR3913-1, MIR3913-2, MIR3917, MIR3918, MIR3940, MIR3960, MIR421, MIR423, MIR425,
MIR4257, MIR4258, MIR4284, MIR4292, MIR4309, MIR4312, MIR4316, MIR4317, MIR4321, MIR4426, MIR4440, MIR4442, MIR4449, MIR4453, MIR4453HG, MIR4466, MIR4467, MIR4469, MIR4470, MIR4479, MIR4482, MIR4492, MIR4498, MIR4505, MIR4515,
MIR4519, MIR452, MIR4522, MIR4523, MIR4530, MIR4531, MIR4535, MIR455, MIR4633, MIR4635, MIR4639, MIR4641, MIR4642, MIR4649, MIR4651, MIR4656, MIR4657, MIR4658, MIR4663, MIR4664, MIR4665, MIR4678, MIR4690, MIR4699, MIR4707,
MIR4712, MIR4716, MIR4721, MIR4722, MIR4724, MIR4726, MIR4727, MIR4728, MIR4730, MIR4733, MIR4734, MIR4736, MIR4737, MIR4738, MIR4741, MIR4746, MIR4749, MIR4750, MIR4751, MIR4754, MIR4757, MIR4758, MIR4761, MIR4762, MIR4775,
MIR4782, MIR4783, MIR4785, MIR4792, MIR4793, MIR4795, MIR4797, MIR4800, MIR4804, MIR483, MIR484, MIR497, MIR499A, MIR499B, MIR5047, MIR551A, MIR554, MIR558, MIR564, MIR570, MIR573, MIR574, MIR590, MIR591, MIR595,
MIR600, MIR600HG, MIR611, MIR618, MIR624, MIR629, MIR630, MIR631, MIR632, MIR635, MIR636, MIR637, MIR639, MIR641, MIR645, MIR647, MIR658, MIR659, MIR661, MIR671, MIR760, MIR877, MIR92A1, MIR93, MIR933,
MIR937, MIR939, MIR943, MIR98, MIRLET7D, MIRLET7F2, MIRLET7I, MIS12, MIS18A, MIS18BP1, MITD1, MIX23, MKKS, MKNK1, MKNK2, MKRN1, MKRN2, MKRN3, MLEC, MLF2, MLH1, MLLT10, MLLT11, MLLT6, MLST8,
MLX, MLXIPL, MLYCD, MMAA, MMACHC, MMADHC, MMD, MMGT1, MMP11, MMP15, MMS19, MNAT1, MND1, MNMIP1, MNT, MOAP1, MOB1A, MOB1B, MOB4, MOCOS, MOCS2, MOCS3, MOGAT1, MOGAT3, MOGS,
MOK, MON1B, MON2, MORC2, MORC2-AS1, MORC3, MORF4L1, MORF4L2, MORN1, MOSMO, MOSPD2, MOSPD3, MOV10, MPC1, MPC2, MPDU1, MPG, MPHOSPH10, MPHOSPH6, MPHOSPH8, MPI, MPLKIP, MPND, MPP4, MPPE1,
MPST, MPV17, MPV17L, MPV17L2, MPZL3, MRC2, MRE11, MRFAP1, MRFAP1L1, MRI1, MRM1, MRM2, MRM3, MRNIP, MROH6, MROH8, MRPL1, MRPL10, MRPL12, MRPL13, MRPL14, MRPL15, MRPL17, MRPL18, MRPL2,
MRPL20, MRPL21, MRPL22, MRPL23, MRPL23-AS1, MRPL24, MRPL27, MRPL28, MRPL30, MRPL32, MRPL33, MRPL35, MRPL36, MRPL37, MRPL38, MRPL39, MRPL4, MRPL40, MRPL41, MRPL43, MRPL44, MRPL45, MRPL45P2, MRPL46, MRPL47,
MRPL48, MRPL49, MRPL50, MRPL51, MRPL52, MRPL53, MRPL54, MRPL55, MRPL57, MRPL58, MRPL9, MRPS10, MRPS11, MRPS12, MRPS14, MRPS15, MRPS16, MRPS17, MRPS18A, MRPS18C, MRPS2, MRPS21, MRPS22, MRPS23, MRPS24,
MRPS25, MRPS26, MRPS27, MRPS28, MRPS30, MRPS31, MRPS33, MRPS34, MRPS35, MRPS6, MRPS7, MRPS9, MRRF, MRS2, MRS2P2, MRTFA, MRTFB, MRTO4, MSANTD2, MSANTD3, MSH3, MSH6, MSL1, MSL2, MSMO1,
MSRA, MSRB1, MSRB2, MST1, MST1P2, MSTO1, MSTO2P, MSX1, MT2A, MTAP, MTARC1, MTBP, MTCH1, MTCH2, MTCP1, MTDH, MTERF1, MTERF2, MTERF3, MTF1, MTF2, MTFP1, MTFR1, MTFR1L, MTG2,
MTHFD1, MTHFD1L, MTHFD2, MTHFD2L, MTHFR, MTHFS, MTHFSD, MTIF2, MTIF3, MTMR10, MTMR11, MTMR12, MTMR2, MTMR3, MTMR4, MTMR6, MTMR9, MTNAP1, MTO1, MTOR, MTPN, MTR, MTRES1, MTREX, MTRF1L,
MTRFR, MTRNR2L3, MTRR, MTSS2, MTTP, MTUS1, MTVR2, MTX1, MTX2, MTX3, MUL1, MUS81, MUTYH, MVD, MVP, MX1, MX2, MXD1, MXD3, MXRA8, MYADM, MYADML2, MYBPHL, MYC, MYCBP,
MYCBP2, MYD88, MYDGF, MYG1, MYH10, MYH7B, MYH9, MYL12A, MYL12B, MYL5, MYL6B, MYLIP, MYLK-AS1, MYNN, MYO15A, MYO18A, MYO19, MYO1B, MYO1C, MYO9A, MYORG, MYRF-AS1, MYSM1, MZB1, MZT1,
MZT2B, N4BP1, N4BP2, N4BP2L1, N4BP2L2, N4BP2L2-IT2, NAA15, NAA20, NAA30, NAA38, NAA50, NAA60, NAA80, NAAA, NAB1, NAB2, NABP1, NACA, NACC1, NADK2, NAE1, NAF1, NAGK, NAGLU, NAGPA,
NAMPT, NANOS1, NANP, NANS, NAP1L1, NAP1L4, NAP1L5, NAPA, NAPB, NAPEPLD, NAPG, NAPRT, NARF, NARS1, NARS2, NASP, NAT14, NAT9, NAXD, NAXE, NBEAL1, NBN, NBPF1, NBR1, NBR2,
NCAPD2, NCAPD3, NCAPG2, NCAPH, NCAPH2, NCBP1, NCBP2, NCBP3, NCDN, NCK1, NCKAP5L, NCLN, NCOA2, NCOA3, NCOA5, NCOR1, NCR3LG1, NCSTN, NDC1, NDC80, NDE1, NDEL1, NDOR1, NDRG1, NDST1,
NDST2, NDUFA1, NDUFA10, NDUFA11, NDUFA12, NDUFA13, NDUFA2, NDUFA5, NDUFA6, NDUFA7, NDUFAB1, NDUFAF1, NDUFAF2, NDUFAF3, NDUFAF4, NDUFAF5, NDUFAF7, NDUFAF8, NDUFB1, NDUFB10, NDUFB11, NDUFB2, NDUFB5, NDUFB6, NDUFB7,
NDUFB9, NDUFC1, NDUFC2, NDUFC2-KCTD14, NDUFS1, NDUFS3, NDUFS4, NDUFS5, NDUFS6, NDUFS7, NDUFS8, NDUFV2, NDUFV3, NEAT1, NECAP1, NECTIN3, NECTIN3-AS1, NEDD4, NEDD4L, NEDD8, NEDD8-MDP1, NEIL1, NEK1, NEK10, NEK5,
NEK8, NEK9, NELFA, NELFCD, NEMF, NEMP2, NEU1, NEU3, NEU4, NEURL2, NF1, NFAT5, NFATC3, NFE2L1, NFE2L2, NFIL3, NFKB1, NFKBIE, NFRKB, NFU1, NFX1, NFXL1, NFYA, NFYB, NFYC,
NGDN, NGRN, NHEJ1, NHERF1, NHLRC2, NHP2, NHSL1, NIBAN3, NID1, NIF3L1, NIFK, NINJ1, NINL, NIP7, NIPA2, NIPBL, NIPSNAP1, NIPSNAP2, NIPSNAP3B, NIT1, NKD1, NKIRAS1, NKRF, NKTR, NKX3-1,
NLE1, NLGN3, NLN, NMB, NMD3, NME1, NME1-NME2, NME2, NME3, NME6, NMNAT1, NMRK1, NMT1, NMT2, NNAT, NOA1, NOAZFP, NOB1, NOC4L, NOCT, NOL10, NOL11, NOL12, NOL3, NOL7,
NOL8, NOLC1, NONO, NOP10, NOP14-AS1, NOP16, NOP2, NOP53, NOP56, NOP58, NOP9, NOPCHAP1, NOSIP, NOXO1, NOXRED1, NPAS2, NPAT, NPB, NPC1, NPC1L1, NPC2, NPEPL1, NPFF, NPHP3, NPHP3-ACAD11,
NPHP3-AS1, NPLOC4, NPM3, NPPA, NPPA-AS1, NPPB, NPRL2, NPTN, NQO1, NQO2, NR0B2, NR1D2, NR1H2, NR1H3, NR1H4, NR1I3, NR2C1, NR2C2AP, NR2F1, NR2F6, NR3C2, NR4A3, NR5A1, NRADDP, NRAS,
NRBF2, NRBP1, NRDC, NRDE2, NRF1, NRIP1, NRIP2, NRSN2, NRTN, NSA2, NSD2, NSD3, NSFL1C, NSL1, NSMCE1, NSMCE3, NSMF, NSRP1, NSUN2, NSUN3, NSUN4, NSUN6, NT5C, NT5C2, NT5C3A,
NT5DC1, NT5DC2, NT5DC3, NTAN1, NTAQ1, NTMT1, NTN4, NUB1, NUBP1, NUBP2, NUBPL, NUCB2, NUCKS1, NUCLEOLIN, NUDC, NUDCD1, NUDCD2, NUDCD3, NUDT1, NUDT12, NUDT13, NUDT15, NUDT16, NUDT16L1, NUDT17,
NUDT18, NUDT19, NUDT21, NUDT22, NUDT3, NUDT4, NUDT4B, NUDT5, NUDT7, NUDT8, NUDT9, NUFIP1, NUFIP2, NUMA1, NUP133, NUP153, NUP155, NUP160, NUP188, NUP205, NUP210, NUP210L, NUP214, NUP35, NUP37,
NUP42, NUP50, NUP54, NUP62, NUP85, NUP88, NUP93, NUP98, NUSAP1, NUTF2, NVL, NXF1, NXPH4, NXT1, NXT2, OARD1, OAT, OAZ1, OAZ2, OAZ3, OBI1, OBSL1, OCEL1, OCIAD1, OCLM,
OCLN, OCRL, ODAD3, ODC1, ODR4, OFD1, OGA, OGDH, OGFOD1, OGFOD2, OGFOD3, OGFR, OGG1, OGT, OIP5, OIP5-AS1, OLA1, OLFML3, OLMALINC, OMA1, OMG, OPA1, OPA3, OPLAH, OPN1SW,
OPN3, OPTN, ORAI2, ORAI3, ORC1, ORC2, ORC3, ORC4, ORC5, ORM1, ORM2, ORMDL1, ORMDL2, ORMDL3, OS9, OSBP, OSBPL11, OSBPL3, OSBPL7, OSBPL8, OSBPL9, OSCP1, OSER1, OSGEP, OSGIN2,
OSMR, OST4, OSTC, OSTF1, OSTM1, OTUB1, OTUD3, OTUD6B, OTUD7B, OTULIN, OVCA2, OVGP1, OXA1L, OXER1, OXLD1, OXNAD1, OXSR1, P2RX4, P2RY11, P3H1, P3H3, P4HA1, P4HA2, P4HB, PA2G4,
PAAF1, PABIR1, PABPC1, PABPC1L, PABPC4, PABPN1, PACRGL, PACS1, PACS2, PACSIN2, PACSIN3, PAF1, PAFAH1B1, PAFAH1B2, PAFAH1B3, PAGR1, PAH, PAICS, PAIP1, PAIP2, PAK1IP1, PAK2, PALB2, PALS1, PAM16,
PAN2, PAN3, PAN3-AS1, PANK1, PANK2, PANK3, PANX1, PAPOLA, PAPOLG, PAPSS1, PAQR6, PARD6B, PARK7, PARL, PARN, PARP11, PARP2, PARP3, PARP4, PARPBP, PARS2, PARVA, PATL1, PATZ1, PAWR,
PAXBP1, PBLD, PBRM1, PBXIP1, PCBD1, PCBD2, PCBP1, PCBP1-AS1, PCBP2, PCBP4, PCCB, PCDH12, PCGF1, PCGF2, PCGF5, PCID2, PCIF1, PCK2, PCM1, PCMT1, PCMTD1, PCNA, PCNA-AS1, PCNP, PCNT,
PCNX3, PCNX4, PCOTH, PCP2, PCYOX1, PCYT1A, PCYT2, PDAP1, PDCD10, PDCD11, PDCD2, PDCD2L, PDCD4, PDCD5, PDCD6, PDCD6IP, PDCD7, PDCL3, PDE12, PDE2A, PDE3B, PDE6D, PDE7A, PDF, PDGFB,
PDHA1, PDHB, PDHX, PDIA2, PDIA3, PDIA4, PDIA5, PDIA6, PDIK1L, PDK1, PDLIM1, PDLIM2, PDLIM3, PDLIM5, PDLIM7, PDPK1, PDS5B, PDSS1, PDXDC1, PDXK, PDXP, PDZD8, PEA15, PEAK1, PEAK3,
PEBP1, PECR, PEDS1, PEDS1-UBE2V1, PEF1, PEG10, PEG3, PELI1, PELP1, PEMT, PEPD, PER1, PER3, PET100, PET117, PEX1, PEX10, PEX11B, PEX13, PEX14, PEX16, PEX19, PEX2, PEX3, PEX39,
PEX6, PFDN1, PFDN2, PFKFB2, PFN1, PFN2, PGAM1, PGAM2, PGAP2, PGBD1, PGBD4, PGD, PGF, PGK1, PGLS, PGM3, PGP, PGRMC1, PGRMC2, PGS1, PHACTR4, PHAF1, PHAX, PHB2, PHC3,
PHETA1, PHF1, PHF10, PHF11, PHF12, PHF14, PHF20, PHF23, PHF5A, PHF7, PHF8, PHGDH, PHIP, PHKA2, PHKB, PHKG1, PHKG2, PHLDA1, PHLDA2, PHLDA3, PHLDB3, PHLPP1, PHOSPHO2, PHOSPHO2-KLHL23, PHRF1,
PHTF1, PHTF2, PHYH, PHYHD1, PHYHIPL, PHYKPL, PI4K2A, PI4K2B, PI4KA, PI4KB, PIAS1, PIBF1, PICALM, PIERCE1, PIEZO1, PIGB, PIGF, PIGG, PIGH, PIGL, PIGN, PIGO, PIGP, PIGS, PIGU,
PIGV, PIGW, PIGY, PIH1D1, PIK3IP1, PIK3R1, PIK3R2, PIK3R4, PIKFYVE, PILRA, PILRB, PIM1, PIM2, PIM3, PIN1, PIN4, PINK1, PINX1, PIP4K2B, PIP4P1, PIP4P2, PIP5K1A, PIP5K1B, PIP5KL1, PIPOX,
PIR, PIR-FIGF, PISD, PITHD1, PITPNB, PITPNM1, PITRM1, PITX1, PJA2, PJVK, PKIB, PKM, PKMYT1, PKN2, PKNOX1, PKP4, PLA2G12A, PLA2G15, PLA2G4C, PLA2G4F, PLAA, PLAG1, PLAGL2, PLCG1, PLCXD1,
PLCXD2, PLD1, PLD3, PLD6, PLEKHA1, PLEKHA7, PLEKHA8, PLEKHA8P1, PLEKHB1, PLEKHF2, PLEKHG2, PLEKHG5, PLEKHG6, PLEKHH3, PLEKHJ1, PLGRKT, PLIN2, PLIN4, PLIN5, PLK1, PLK2, PLK3, PLK4, PLOD2, PLOD3,
PLPBP, PLPP3, PLPP5, PLPP6, PLPPR2, PLPPR3, PLS1, PLS3, PLXNB1, PMAIP1, PMF1, PMF1-BGLAP, PMM1, PMM2, PMPCA, PMS1, PMS2, PMS2P1, PMS2P4, PMS2P5, PMVK, PNISR, PNKD, PNKP, PNMA1,
PNN, PNO1, PNP, PNPLA2, PNPLA3, PNPLA4, PNPLA7, PNPO, PNRC1, PNRC2, POC1A, POC1B, POC1B-GALNT4, POC5, PODNL1, POFUT1, POFUT3, POFUT4, POGK, POGLUT3, POLB, POLD1, POLD4, POLDIP2, POLDIP3,
POLE3, POLE4, POLG, POLH, POLK, POLL, POLN, POLR1B, POLR1C, POLR1D, POLR1E, POLR1F, POLR1G, POLR1H, POLR2A, POLR2B, POLR2C, POLR2D, POLR2E, POLR2H, POLR2L, POLR2M, POLR3A, POLR3B, POLR3C,
POLR3D, POLR3E, POLR3F, POLR3G, POLR3GL, POLRMT, POM121, POM121C, POMK, POMP, POMT1, POMT2, POMZP3, PON3, POP1, POP4, POP5, POR, POTEF, POU2F1, POU2F3, PP14571, PPA1, PPA2, PPAN,
PPAN-P2RY11, PPARD, PPAT, PPCDC, PPCS, PPFIA3, PPFIBP1, PPHLN1, PPIA, PPIB, PPIC, PPID, PPIF, PPIG, PPIH, PPIL2, PPIL3, PPIL4, PPIL6, PPM1B, PPM1D, PPM1F, PPM1G, PPM1K, PPM1M,
PPME1, PPOX, PPP1CB, PPP1CC, PPP1R12A, PPP1R12B, PPP1R13L, PPP1R14B, PPP1R15A, PPP1R15B, PPP1R2, PPP1R21, PPP1R27, PPP1R35, PPP1R37, PPP1R3C, PPP1R3E, PPP1R3F, PPP1R3G, PPP1R8, PPP2CA, PPP2CB, PPP2R1A, PPP2R1B, PPP2R3B,
PPP2R3C, PPP2R5A, PPP2R5C, PPP2R5D, PPP2R5E, PPP3CA, PPP3CA-DT, PPP3CB, PPP3CC, PPP3R1, PPP4C, PPP4R1, PPP4R2, PPP4R3A, PPP4R3B, PPP6C, PPP6R1, PPP6R3, PPRC1, PPTC7, PPWD1, PQBP1, PRADC1, PRAG1, PRC1,
PRCD, PRCP, PRDM10, PRDM10-DT, PRDM15, PRDM4, PRDX1, PRDX2, PRDX3, PRDX5, PRDX6, PREB, PRECSIT, PRELID1, PRELID2, PREPL, PRH1-PRR4, PRIMPOL, PRKAA1, PRKAA2, PRKAB1, PRKACA, PRKACB, PRKAG1, PRKAR1A,
PRKAR1B, PRKCE, PRKCG, PRKCSH, PRKD2, PRKDC, PRKRA, PRKRIP1, PRMT1, PRMT2IP, PRMT3, PRMT5, PRMT7, PRNP, PRO0611, PROC, PROCA1, PRORP, PRORSD1P, PROSER2, PROSER3, PROX1, PROZ, PRP4K, PRPF19,
PRPF3, PRPF31, PRPF38A, PRPF38B, PRPF39, PRPF4, PRPF40A, PRPF6, PRPF8, PRPSAP1, PRPSAP2, PRR11, PRR12, PRR14L, PRR15L, PRR19, PRR22, PRR35, PRR5-ARHGAP8, PRR7, PRRC1, PRRC2B, PRRC2C, PRRG1, PRRG2,
PRRT2, PRSS48, PRSS53, PRSS8, PRTG, PRUNE1, PRXL2A, PSAP, PSAT1, PSD, PSD3, PSEN1, PSENEN, PSKH1, PSMA1, PSMA2, PSMA3, PSMA3-AS1, PSMA4, PSMA5, PSMA6, PSMA7, PSMB1, PSMB10, PSMB3,
PSMB4, PSMB5, PSMB7, PSMB8, PSMC1, PSMC2, PSMC3, PSMC3IP, PSMC4, PSMC6, PSMD1, PSMD10, PSMD11, PSMD12, PSMD14, PSMD3, PSMD4, PSMD6, PSMD9, PSME1, PSME3, PSME3IP1, PSME4, PSMG1, PSMG3,
PSMG4, PSPC1, PSPH, PSPN, PSRC1, PSTK, PSTPIP2, PTAR1, PTBP1, PTBP2, PTBP3, PTCD1, PTCD2, PTCHD4, PTDSS1, PTEN, PTGDR2, PTGER1, PTGER3, PTGES3, PTGR2, PTGR3, PTK2, PTK7, PTMA,
PTMS, PTOV1, PTP4A1, PTP4A2, PTP4A3, PTPA, PTPN1, PTPN11, PTPN12, PTPN14, PTPN18, PTPN2, PTPN23, PTPN4, PTPN6, PTPRCAP, PTPRF, PTPRG, PTPRH, PTPRK, PTRH2, PTRHD1, PTS, PTTG1IP, PUF60,
PUM1, PUM3, PURA, PURB, PUS1, PUS10, PUS7, PUS7L, PUSL1, PVT1, PWAR5, PWP1, PWP2, PWWP2A, PWWP2B, PXDC1, PXDNL, PXT1, PYCR2, PYCR3, PYGB, PYGL, PYGO2, PYM1, PYROXD1,
PYROXD2, QARS, QKI, QNG1, QPCTL, QPRT, QRFP, QRICH1, QRICH2, QSER1, R3HCC1L, R3HDM1, RAB10, RAB11B, RAB11FIP1, RAB11FIP2, RAB11FIP3, RAB11FIP5, RAB14, RAB18, RAB1A, RAB1B, RAB20, RAB21, RAB24,
RAB26, RAB2A, RAB2B, RAB30, RAB32, RAB33B, RAB34, RAB35, RAB40C, RAB4A, RAB4B, RAB4B-EGLN2, RAB5A, RAB5B, RAB5C, RAB5IF, RAB6A, RAB7A, RAB8A, RAB8B, RAB9A, RABAC1, RABEP2, RABEPK, RABGAP1,
RABGAP1L, RABGEF1, RABGGTA, RABGGTB, RABIF, RABL3, RABL6, RAC3, RAD1, RAD17, RAD23A, RAD23B, RAD50, RAD51D, RAD51L3-RFFL, RAD52, RAD54L, RAD9B, RAE1, RAF1, RALA, RALGAPA1, RALGDS, RALGPS2, RALY,
RAMAC, RAN, RANBP1, RANBP10, RANBP2, RANBP6, RANBP9, RANGAP1, RANGRF, RAP1B, RAP1GAP, RAP1GDS1, RAP2A, RAP2B, RAP2C, RAPGEF5, RAPGEF6, RAPGEFL1, RAPH1, RAPSN, RARA, RARRES2, RARS1, RARS2, RASA1,
RASA2, RASAL2, RASD1, RASSF4, RASSF7, RAVER1, RB1, RB1CC1, RBAK, RBAK-RBAKDN, RBBP4, RBBP6, RBBP7, RBBP8, RBCK1, RBFOX2, RBIS, RBKS, RBL2, RBM10, RBM12, RBM12B, RBM12B-AS1, RBM14, RBM14-RBM4,
RBM15, RBM15B, RBM17, RBM18, RBM19, RBM22, RBM23, RBM25, RBM26, RBM26-AS1, RBM3, RBM33, RBM34, RBM38, RBM39, RBM4, RBM42, RBM45, RBM48, RBM4B, RBM5, RBM5-AS1, RBM6, RBM7, RBM8A,
RBMS1, RBMX, RBMXL1, RBP4, RBP5, RBPMS, RBSN, RBX1, RC3H2, RCAN3, RCAN3AS, RCBTB2, RCC1, RCC1L, RCCD1, RCE1, RCHY1, RCL1, RCN1, RCN2, RCOR1, RDH10, RDH11, RDH14, RDH5,
REC8, RECQL, RECQL4, RECQL5, REEP2, REEP3, REEP5, REL, RELB, RELCH, RELL1, RELL2, REPIN1, REPS1, RER1, RERE, RESF1, REST, RETREG2, RETREG3, RETSAT, REV1, REV3L, REX1BD, REXO1,
REXO2, REXO4, RFC1, RFC2, RFESD, RFK, RFNG, RFT1, RFWD3, RFX1, RFX3, RFXANK, RGL1, RGL2, RGS2, RHBDF2, RHBDL1, RHEB, RHNO1, RHOA, RHOC, RHOF, RHOT2, RHPN2, RIBC1,
RIC1, RIC8A, RIC8B, RICTOR, RIDA, RIF1, RIGI, RILP, RILPL1, RILPL2, RIMOC1, RIN1, RIN3, RING1, RINT1, RIOK2, RIOK3, RIOX1, RIOX2, RIPK1, RIPK2, RIPK4, RIT1, RITA1, RLF

Set: POLR2AphosphoS2_HepG2_hg19_1
